maintenance of rDNA
Saccharomyces cerevisiae S288C, Gene Ontology annotations

Any process involved in sustaining the fidelity and copy number of rDNA repeats.

Identifier: GO:0043007
Synonyms: rDNA maintenance; ribosomal DNA maintenance
Parent terms: is a maintenance of DNA repeat elements
Child terms with annotated genes: replication fork arrest at rDNA repeats (1)
Aspect: biological process
Evidence codes: IBA biological aspect of ancestor; IDA direct assay; IGI genetic interaction; IMP mutant phenotype

Genes annotated directly (12):
- CSM2 (Csm2p): involved in, IGI with UAF30 PMID:21372173
- DNL4 (DNA ligase (ATP) DNL4): involved in, IMP PMID:20541983
- FOB1 (replication fork barrier binding protein FOB1): involved in, IGI with RTT109 PMID:23593017
- FPR4 (peptidylprolyl isomerase FPR4): acts upstream of or within, IMP PMID:38058218
- NUR1 (Nur1p): involved in, IMP PMID:18997772; IBA
- ORC1 (origin recognition complex subunit 1): involved in, IDA PMID:31263106
- PBP1 (Pbp1p): involved in, IMP PMID:25073155
- RTT109 (H3 histone acetyltransferase RTT109): involved in, IGI with FOB1 PMID:23593017
- SHU1 (Shu1p): involved in, IGI with UAF30 PMID:21372173
- SHU2 (Shu2p): involved in, IGI with UAF30 PMID:21372173
- SRC1 (Src1p): involved in, IMP PMID:18997772
- YCS4 (condensin subunit YCS4): involved in, IMP PMID:17203076

Complexes and other annotated entities (2):
- ISW2 chromatin remodeling complex: acts upstream of or within, IMP (occurs in nucleolus) PMID:30355728
- INO80 chromatin remodeling complex: acts upstream of or within, IMP (occurs in nucleolus) PMID:30355728
